Organism: Homo sapiens
Source: Enrichr library PFOCR Pathways 2023
Set type: genes read from a pathway figure of a published paper
Resource: https://pfocr.wikipathways.org/

Genes (22):
- C2 (complement C2)
- PTGS2 (prostaglandin-endoperoxide synthase 2)
- MAPKAPK2 (MAPK activated protein kinase 2)
- SHB (SH2 domain containing adaptor protein B)
- ROCK1 (Rho associated coiled-coil containing protein kinase 1)
- CCL2 (C-C motif chemokine ligand 2)
- NCK1 (NCK adaptor protein 1)
- GRB2 (growth factor receptor bound protein 2)
- CAT (catalase)
- TCF4 (transcription factor 4)
- CREB1 (cAMP responsive element binding protein 1)
- MAPK1 (mitogen-activated protein kinase 1)
- TCF7L2 (transcription factor 7 like 2)
- MAPK3 (mitogen-activated protein kinase 3)
- SRC (SRC proto-oncogene, non-receptor tyrosine kinase)
- PLAUR (plasminogen activator, urokinase receptor)
- PTGS1 (prostaglandin-endoperoxide synthase 1)
- RAC1 (Rac family small GTPase 1)
- CCL12
- CDC42 (cell division cycle 42)
- PLAU (plasminogen activator, urokinase)
- JUN (Jun proto-oncogene, AP-1 transcription factor subunit)

Set: PMC7594023 F1
Study: PMC7594023
